Organism: Gallus gallus
Source: Gene Ontology annotations
Aspect: biological process
Evidence codes: IEA electronic annotation; ISS sequence or structural similarity

Genes annotated directly (1):
- ANXA1 (annexin A1): involved in, IEA; ISS

GO term: positive regulation of T-helper 1 cell differentiation
Any process that activates or increases the frequency, rate or extent of T-helper 1 cell differentiation.
Identifier: GO:0045627
Synonyms: up regulation of T-helper 1 cell differentiation; up-regulation of T-helper 1 cell differentiation; upregulation of T-helper 1 cell differentiation
Parent terms: is a positive regulation of immune effector process; is a positive regulation of T-helper cell differentiation; is a regulation of T-helper 1 cell differentiation
Regulates: positively regulates T-helper 1 cell differentiation
